GO term: trans-Golgi network membrane
Species: Saccharomyces cerevisiae S288C
Database: Gene Ontology annotations
Description: The lipid bilayer surrounding any of the compartments that make up the trans-Golgi network.
Identifier: GO:0032588
Synonyms: trans Golgi network membrane
Parent terms: is a organelle membrane; part of trans-Golgi network
Aspect: cellular component
Evidence codes: IBA biological aspect of ancestor; IDA direct assay

Genes annotated directly (1):
- ANY1 (Any1p): is active in, IBA | located in, IDA PMID:28057802
